congenital facial palsy with ptosis and velopharyngeal dysfunction
Rattus norvegicus, Alliance of Genome Resources disease annotations

A syndrome characterized by variable congenital nonprogressive bilateral facial palsy, velopharyngeal dysfunction, and ptosis, without limitation of ocular abduction, limb abnormalities, or impaired cognition that has material basis in heterozygous mutation in the TUBB6 gene on chromosome 18p11.

Identifier: DOID:0070743
Synonyms: FPVEPD; TUBB6-related condition
Parent terms: is a autosomal dominant disease; is a facial paralysis; is a syndrome
Evidence codes: IEA electronic annotation

Associated genes (1):
- Tubb6 (tubulin, beta 6 class V): implicated via orthology, IEA based on TUBB6 (Hsa)
